# BLOC-2 complex binding

Organism: Bos taurus
Source: Gene Ontology annotations
Aspect: molecular function
Evidence codes: IEA electronic annotation

Binding to a BLOC-2 complex, a protein complex required for the biogenesis of specialized organelles of the endosomal-lysosomal system, such as melanosomes and platelet dense granules.

Genes annotated directly (1):
- RAB38 (RAB38, member RAS oncogene family): enables, IEA

Identifier: GO:0036461
Parent terms: is a protein-containing complex binding
